Organism: Schizosaccharomyces pombe
Source: PomBase single-locus phenotype annotations

Genes whose perturbation gives this phenotype (1):
- alp14 (microtubule polymerase alp14): alp14delta (deletion, microscopy) PMID:26124291

Phenotype: normal protein localization to nuclear envelope during G0 to G1 transition
A cell phenotype in which the localization of a protein to the nuclear envelope is normal (i.e. indistinguishable from wild type) when the cell undergoes transition from G0 phase to G1.
Identifier: FYPO:0005613
Synonyms: normal protein localisation to nuclear envelope during G0 to G1 transition; normal protein localization after G0 to G1 transition; normal protein localization during cell cycle re-entry; normal protein localization during cell quiescence to G1 transition; normal protein localization during exit from cell quiescence; normal protein localization during quiescence to G1 transition
Parent terms: is a normal protein localization to nuclear envelope
